Gene list: determination of heart left/right asymmetry (GO:0061371)
Species: Danio rerio
Database: FishEnrichr library GO Biological Process 2018
Set type: genes annotated to a Gene Ontology biological process

Genes (51):
- apc (APC regulator of WNT signaling pathway)
- atoh8 (atonal bHLH transcription factor 8)
- atp2a2a (ATPase sarcoplasmic/endoplasmic reticulum Ca2+ transporting 2a)
- bmp4 (bone morphogenetic protein 4)
- bmpr1aa (bone morphogenetic protein receptor type 1Aa)
- bmpr1ab (bone morphogenetic protein receptor type 1Ab)
- cald1b (caldesmon 1b)
- catip (ciliogenesis associated TTC17 interacting protein)
- ccdc40 (coiled-coil domain 40 molecular ruler complex subunit)
- cfl1 (cofilin 1)
- dhfr (dihydrofolate reductase)
- dnah5l (dynein, axonemal, heavy chain 5 like)
- dub (duboraya)
- dzip1 (DAZ interacting zinc finger protein 1)
- fn1a (fibronectin 1a)
- foxh1 (forkhead box H1)
- foxj1a (forkhead box J1a)
- furina (furin, paired basic amino acid cleaving enzyme a)
- grk5l (G protein-coupled receptor kinase 5 like)
- gsk3ab (glycogen synthase kinase 3 alpha b)
- gsk3ba (glycogen synthase kinase 3 beta, genome duplicate a)
- hand2 (heart and neural crest derivatives expressed 2)
- hspb12 (heat shock protein, alpha-crystallin-related, b12)
- kctd10 (potassium channel tetramerization domain containing 10)
- lpar3 (lysophosphatidic acid receptor 3)
- meis2b (Meis homeobox 2b)
- mespaa (mesoderm posterior aa)
- mespab (mesoderm posterior ab)
- mical2b (microtubule associated monooxygenase, calponin and LIM domain containing 2b)
- mmp21 (matrix metallopeptidase 21)
- noto (notochord homeobox)
- nphp3 (nephronophthisis 3)
- nphp4 (nephronophthisis 4)
- odad2 (outer dynein arm docking complex subunit 2)
- odad4 (outer dynein arm docking complex subunit 4)
- pkp2 (plakophilin 2)
- ptpn11a (protein tyrosine phosphatase non-receptor type 11a)
- rargb (retinoic acid receptor, gamma b)
- rbm24a (RNA binding motif protein 24a)
- rbm24b (RNA binding motif protein 24b)
- rbp7a (retinol binding protein 7a, cellular)
- shha (sonic hedgehog signaling molecule a)
- smarca4a (SWI/SNF related BAF chromatin remodeling complex subunit ATPase 4a)
- snx10a (sorting nexin 10a)
- spaw (southpaw)
- tbx16 (T-box transcription factor 16)
- tbx20 (T-box transcription factor 20)
- tbxta (T-box transcription factor Ta)
- ttc36 (tetratricopeptide repeat domain 36)
- ttc9c (tetratricopeptide repeat domain 9C)
- ube2ib (ubiquitin-conjugating enzyme E2Ib)
